# polymorphous

Organism: Homo sapiens
Source: Harmonizome dataset GeneRIF Biological Term Annotations
Set type: biological term
Association: gene-biological term associations from literature-supported statements describing functions of genes
Measurement: association by literature curation

Genes (14):
- ZEB1 (zinc finger E-box binding homeobox 1)
- IL1B (interleukin 1 beta)
- PRKD1 (protein kinase D1)
- AGTR1 (angiotensin II receptor type 1)
- REN (renin)
- NFIB (nuclear factor I B)
- CYP11B2 (cytochrome P450 family 11 subfamily B member 2)
- MYB (MYB proto-oncogene, transcription factor)
- ACE (angiotensin I converting enzyme)
- COL8A2 (collagen type VIII alpha 2 chain)
- VSX1 (visual system homeobox 1)
- TP53 (tumor protein p53)
- CSTB (cystatin B)
- PRDX3 (peroxiredoxin 3)
